Transcription factor: TBX3 (T-box transcription factor 3)
Species: Homo sapiens
Database: ChEA3 tissue library, all tissues
Content: genes co-expressed with the factor in samples of this tissue

Co-expressed genes (300):
ADAMTS1, SSTR1, MYLK, CITED2, USP53, FOLH1, HDLBP, COBLL1, EXT1, STEAP2, ERGIC1, FRMD6, DDR2, CYP11B1, LAMB2, SH3PXD2A, RRBP1, HOXA13, LAMC1, MME, EVC, COL6A3, MYO1C, NFIX, CNOT12,
NFAT5, LMO7, PSG5, SLC38A2, COL16A1, FKBP10, VASN, CYP17A1, TWIST2, PARVA, OXTR, SEC61A1, MXRA8, TRAM2, ADGRA2, SNX33, HSD3B2, COL6A2, TANC1, SMTN, CRIM1, C7, FGFRL1, NID1, TBX5,
LAMB1, CALD1, CREB3L2, SLC12A4, DSEL, USP54, FGF5, NDST1, TNFRSF11B, VEGFC, NETO1, MKX, KANK2, ATP8B1, CCN1, CYP21A2, HOXB13, COL6A1, WNT5A, CCDC85C, CDC42BPB, ATP2B4, EHD2, LRP1, CD248,
CSRP1, AFF4, AIDA, NFIC, NR5A1, CCDC71L, EFEMP2, PDGFRB, CKAP4, EMILIN1, SH3BP4, ANKRD52, CREB3L1, TFAP2A, SYDE1, COL12A1, PCOLCE, GREM1, RAB11FIP5, SLC39A7, STAR, ID1, TRIO, LPP, CTNND1,
MYOF, CAVIN1, GASK1B, TEAD1, TNS1, ST3GAL1, BDNF, SOCS5, TGFBR3, MYL9, P4HB, MTCL2, NUMA1, KLK4, CCND1, TMPRSS2, MIA3, OSR2, OSMR, SCARF2, MRC2, ZC3H7B, NIBAN2, SMAD6, PTK7,
TIMP2, EIF4G1, MAOA, GNA11, FN1, SEC16A, SPATA20, H6PD, ADAM33, CHPF2, MLEC, MRGPRF, PTPRK, ARHGEF17, IRS1, ACTN1, PCDHGB5, TAOK2, KIRREL1, LMNA, FSTL1, MMP2, IL6ST, GTF3C1, CLMP,
BCAR1, MT-ND5, SURF4, STEAP1, DAB2, FLNB, SLC39A14, YAP1, KIF13A, AR, ABHD2, PLOD1, WASH5P, SORD, PLXNB2, CYP11A1, SEC24D, PRKD1, SDF4, TNS2, NFE2L1, LOXL2, AOX1, EPAS1, C4B,
CANT1, FOXA1, SLC9A1, NRP1, SERPINH1, NKX3-1, NOMO1, DAG1, DKK1, AMOTL2, GAS6, ACACA, C2CD2, TBX2, STC2, PTPN14, DLG5, SNAI2, DLC1, SLC35F5, SEMG2, NHSL3, AKT1S1, SHROOM3, SELENBP1,
SETD7, ITGB1, LAMA2, ANO7, KIF1C, RHBDF1, ATRN, ECHDC2, HOXA11, TERT, SEMG1, MAVS, RASEF, BCL9L, ZHX3, TEAD3, ACTN4, PRRX1, ASPH, RAI1, ARHGEF12, FBLN5, ADGRG6, CHPT1, FBN1,
CYTH3, TRNP1, COL15A1, ZDHHC5, TJP1, GBF1, SVEP1, SUPT6H, ABCC4, COPG1, SHC1, TNS3, SEMA3B, EHF, COL1A1, IGFBP4, HERC4, SPON2, DENND2B, TPM4, IGFBP6, TWIST1, PRSS12, ATN1, GATA2,
SCARB1, STARD13, ADAMTS2, RAD23B, TNXA, OAF, GRB10, THBS1, ADCY6, TAGLN, LAYN, NID2, PDE1C, SASH1, AMD1, ABL1, MXRA5, ARHGAP35, THSD4, GATA6, JCAD, BDKRB2, SSC5D, TGFB1I1, ARMC9,
ITGA1, KLK3, TRHDE, UBE3C, PIEZO1, KCNQ1, SLC7A1, PRUNE2, GANAB, LIMA1, NCOR2, LZTS2, PCDH18, CSPG4, EPHX1, CDK15, MAP4, IL1R1, CYP4F8, MPRIP, TM9SF3, LDLR, TPM2, FBLN1, ADM
